microRNA set: SFR1
Species: Homo sapiens
Database: miEAA, miRTarBase mature

microRNAs (14):
hsa-miR-192-5p, hsa-miR-215-5p, hsa-miR-3190-5p, hsa-miR-3622a-3p, hsa-miR-3622b-3p, hsa-miR-3926, hsa-miR-4433a-3p, hsa-miR-4768-3p, hsa-miR-4786-5p, hsa-miR-544b, hsa-miR-548s, hsa-miR-6765-3p, hsa-miR-6849-3p, hsa-miR-7162-3p
